# pemphigus

Organism: Xenopus laevis
Source: Alliance of Genome Resources disease annotations
Evidence codes: IEA electronic annotation

An autoimmune disease of skin and connective tissue that is characterized by blistering of the outer layer of the skin and mucous membranes (mouth, nose, throat, eyes, and genitals), causing lesions and blisters that are easily ruptured.

Associated genes (14):
- cat.2.S (catalase, gene 2 S homeolog): marker via orthology, IEA based on CAT (Hsa)
- cd40lg.S (CD40 ligand (TNF superfamily, member 5, hyper-IgM syndrome) S homeolog): marker via orthology, IEA based on CD40LG (Hsa)
- cd40.L (CD40 molecule, TNF receptor superfamily member 5 L homeolog): implicated via orthology, IEA based on CD40 (Hsa)
- cd36.S (CD36 molecule (CD36 blood group) S homeolog): implicated via orthology, IEA based on CD36 (Hsa)
- cat.L (catalase, gene 1 L homeolog): marker via orthology, IEA based on CAT (Hsa)
- cd36.L (CD36 molecule (CD36 blood group) L homeolog): implicated via orthology, IEA based on CD36 (Hsa)
- cat.2.L (catalase, gene 2 L homeolog): marker via orthology, IEA based on CAT (Hsa)
- mbl2.L (mannose binding lectin 2 L homeolog): marker via orthology, IEA based on MBL2 (Hsa)
- cat.3.L (catalase, gene 3 L homeolog): marker via orthology, IEA based on CAT (Hsa)
- cd40lg.L (CD40 ligand (TNF superfamily, member 5, hyper-IgM syndrome) L homeolog): marker via orthology, IEA based on CD40LG (Hsa)
- cast.S (calpastatin S homeolog): implicated via orthology, IEA based on CAST (Hsa)
- cd40.S (CD40 molecule, TNF receptor superfamily member 5 S homeolog): implicated via orthology, IEA based on CD40 (Hsa)
- cat.3.S (catalase, gene 3 S homeolog): marker via orthology, IEA based on CAT (Hsa)
- cast.L (calpastatin L homeolog): implicated via orthology, IEA based on CAST (Hsa)

Further genes annotated to more specific terms (2):
- atp2c1.S (ATPase, Ca++ transporting, type 2C, member 1 S homeolog)
- atp2c1.L (ATPase, Ca++ transporting, type 2C, member 1 L homeolog)

Identifier: DOID:9182
Parent terms: is a autoimmune disease of skin and connective tissue; is a bullous skin disease
Child terms with annotated genes: Hailey-Hailey disease (2)
